# DNA integration

Organism: Arabidopsis thaliana
Source: Gene Ontology annotations
Aspect: biological process
Evidence codes: IEA electronic annotation; IMP mutant phenotype; TAS traceable author statement

The process in which a DNA segment is incorporated into another, usually larger, DNA molecule such as a chromosome.

Genes annotated directly (6):
- AT1G58889 (pseudo): involved in, IEA
- AT1G59265 (pseudo): involved in, IEA
- KU80 (Ku80 family protein): acts upstream of or within, TAS PMID:16380432
- LIG6 (DNA LIGASE 6): involved in, IMP PMID:25641249
- RE2 (pseudo): involved in, IEA
- VIP2 (VIRE2 interacting protein 2): acts upstream of or within, IMP PMID:17496122

Shown not to apply (1):
- ATLIG4 (DNA ligase IV): involved in, IMP PMID:12853643

Identifier: GO:0015074
Parent terms: is a DNA metabolic process
